Disease: congenital myopathy 4A
Species: Xenopus tropicalis
Database: Alliance of Genome Resources disease annotations
Description: A congenital myopathy that is characterized by skeletal muscle weakness, particularly in the muscles of the shoulders, upper arms, hips, and thighs.
Identifier: DOID:0080102
Synonyms: CFTD; CMYO4A; congenital fiber-type disproportion; congenital myopathy 4A, autosomal dominant; congenital myopathy with fiber-type disproportion; SEPN1-related disorders
Parent terms: is a autosomal dominant disease; is a physical disorder; is a congenital myopathy
Evidence codes: IEA electronic annotation

Associated genes (1):
- tpm2 (tropomyosin 2): implicated via orthology, IEA based on TPM2 (Hsa)
